Compound: mitomycin C
Species: Homo sapiens
Database: DSigDB
Evidence: approved drug, PubChem bioassay activity

Targets (16):
- TP53 (tumor protein p53): Potency 1.8834 uM; Ratio Potency (uM) 2.81796 uM
- CYP2C19 (cytochrome P450 family 2 subfamily C member 19)
- PPARG (peroxisome proliferator activated receptor gamma)
- CYP19A1 (cytochrome P450 family 19 subfamily A member 1): Potency 29.8493 uM
- AR (androgen receptor): Potency 13.3332 uM; AR Potency (uM) 16.1535 uM
- CYP1A2 (cytochrome P450 family 1 subfamily A member 2)
- TDP1 (tyrosyl-DNA phosphodiesterase 1): Potency 0.0092 uM; Potency 0.5805 uM; Potency 0.7308 uM
- CYP2D6 (cytochrome P450 family 2 subfamily D member 6 (gene/pseudogene))
- NR3C1 (nuclear receptor subfamily 3 group C member 1): Potency 21.3138 uM
- IDO1 (indoleamine 2,3-dioxygenase 1): Ki 25.0 uM
- CYP2C9 (cytochrome P450 family 2 subfamily C member 9)
- STK33 (serine/threonine kinase 33)
- ESR1 (estrogen receptor 1): Potency 6.6824 uM; ER Potency (uM) 8.09594 uM; Ratio Potency (uM) 15.6793 uM; Potency 21.3138 uM
- CYP3A4 (cytochrome P450 family 3 subfamily A member 4)
- NR1H4 (nuclear receptor subfamily 1 group H member 4)
- PPARD (peroxisome proliferator activated receptor delta)
